Set: DYN1
Organism: Saccharomyces cerevisiae
Source: YeastEnrichr library PPI Hubs BioGRID 2018
Set type: interaction partners of the named gene

Genes (106):
TSC11, SEC10, RGA1, STV1, SPR3, MYO1, CCT3, HSK3, STF1, STB2, CIK1, YTA6, PRP45, UMP1, SWC3, ETP1, NOP14, MAD1, YAP1802, BNR1, TYE7, SEN2, KEL1, DYN1, YGR130C,
SMY1, NDC80, ISW1, MUM2, SHE9, VAB2, BIL1, MYO2, GIM3, SKN7, RPT5, DYN2, FRT1, NKP2, CCR4, CTF19, SAC3, ERP3, DCP2, SPC25, DYN3, STE50, NUM1, BIK1, EXO84,
DHH1, STP22, VFA1, NNF2, REC107, TUB1, SNF7, LAA1, BLM10, SPC105, SWI5, TUP1, RCF1, NYV1, IRC3, LAM4, GTB1, NCA2, NOP53, KIP2, END3, YPL216W, CNM67, CBK1, PKC1,
ARR1, FRT2, TUB2, RXT2, HOB2, SPC42, PAC1, VPS20, BNI1, TUB3, PUF3, EAF6, PAC11, INH1, SPC24, RLF2, HHF1, HMS2, CDC14, BDF1, HDA2, TUBA1C, IVY1, CCM1, NNF1,
PSP1, TUBB1, KEL3, SMC1, ERG6, MPS2
